Phenotype: dopaminergic PAL neuron
Species: Drosophila melanogaster
Database: FlyBase phenotype annotations (phenotypic class, or the anatomical structure affected)
Description: A dopaminergic neuron whose cell body is located in a cluster of approximately 5 cell bodies in the cortex located lateral to the dorsal portion of the vertical lobes in the middle of the superior lateral protocerebrum of the adult brain. It belongs to the DPLam primary lineage, but does not mature until the pupal stage (Hartenstein et al., 2017).
Identifier: FBbt:00100215
Synonyms: dopaminergic PAL1 neuron; PAL; PAL cluster neuron
Parent terms: is a supraesophageal ganglion neuron; is a primary neuron; is a adult VLPd1 lineage neuron; is a adult dopaminergic neuron; part of adult brain
Child terms with annotated genes: adult fruitless aSP4 neuron (1)

Genes whose perturbation gives this phenotype (1):
- Vmat (Vesicular monoamine transporter): Vmat<SH0459> (adult stage) PMID:20472063

Further genes annotated to more specific terms (1):
fru
